abnormal ovarian follicle morphology
Mus musculus (genes given as human orthologs), Harmonizome dataset MPO Gene-Phenotype Associations

any structural anomaly of the sac-like structure in the ovary which surrounds an ovum (Mammalian Phenotype Ontology, MP_0001131)

Link: http://www.informatics.jax.org/searches/Phat.cgi?id=MP:0001131
Set type: phenotype
Association: gene-phenotype associations from phenotyping studies of knockout mice
Measurement: association by various assays depending on phenotype

Genes (161):
ACVR2A, ADAMTS1, ADRM1, AHR, AKT2, AMBP, AMH, APC, ARID5B, ATM, ATR, BAX, BCL2, BCL2L1, BMP15, BMPR1B, BRCA2, CAMK4, CASP2, CASP3, CBS, CCDC169-SOHLH2, CCND2, CCS, CDK2,
CDK6, CDKN1B, CDKN1C, CEBPB, CGA, CLPP, CSF1, CSF2, CYP19A1, CYP27B1, DAZ2, DAZAP1, DDX20, DMC1, DMRTA1, EGR1, ESR1, ESR2, EWSR1, FADS2, FANCA, FANCC, FANCD2, FANCG, FANCL,
FANCM, FIGLA, FOS, FOXC1, FOXL2, FOXO3, FSHB, FSHR, FST, FZD1, GADD45G, GDF9, GGT1, GHR, GJA1, GJA4, GNRH1, GNRHR, GPR149, HELQ, HFM1, HSF2, IMMP2L, INHA, INHBA,
IRS2, KISS1, KISS1R, KIT, KITLG, KL, KPNA1, LATS1, LEP, LEPR, LFNG, LHB, LHCGR, LIN28A, MAD2L2, MCM8, MCM9, MCPH1, MEI4, MLH1, MSH5, NBN, NHLH2, NOBOX, NPC1,
NR0B1, NTRK2, OTX1, PABPC1L, PCSK6, PCYT1B, PGR, PIN1, PRDM9, PRLR, PROKR2, PROP1, PSMC3IP, PTGER2, PTGS2, PTH2, PTPN6, PTX3, RAD21L1, RANBP9, REC8, RSPO1, SAFB, SELENBP1, SGPL1,
SH2B1, SLX4, SMC1B, SMPD3, SOD1, SOX3, SPATA22, SPO11, SRY, STAR, STRA8, SUN1, SYCE1, SYCE3, SYCP1, TAF4B, TBPL2, TERB1, TEX12, TIAL1, TIPARP, TNFAIP6, TP73, TRIP13, UBB,
UBE3A, VDR, VGF, WWOX, YBX2, ZC3HC1, ZFX, ZGLP1, ZP1, ZP2, ZP3
